Cell type: Erythroid cell, Spleen
Species: Mus musculus
Database: CellMarker 2.0
Cell Ontology: CL:0000232
Papers: Scald Injury-Induced T Cell Dysfunction Can Be Mitigated by Gr1 + Cell Depletion and Blockage of CD47/CD172a Signaling. Frontiers in immunology 2020 (PMID 32477354)
Tissue: Spleen
Condition: normal

Marker genes (1):
- Ly76 (lymphocyte antigen 76): experiment (PMID 32477354)
